Organism: Mus musculus
Source: Enrichr library Allen Brain Atlas
Set type: genes expressed above or below the brain average in a brain structure
Resource: http://www.brain-map.org/

Up-regulated or higher (301):
Myo5c, Inpp4b, Or6n1, Atp11a, Unkl, Dusp19, Shisa9, Tars1, Prox1, Gba2, Pcp4, Syt7, Irs2, Cntn6, Grm1, Timp3, Iyd, Chst11, Epn3, Secisbp2l, Lrtm2, Gtf2ird1, Foxi3, Avpi1, Plekhg1,
Fam89a, Spon1, Entrep1, Wnk2, Gpat2, Esyt2, Ramp3, F2r, Olr1, Ddah1, Zfp804a, Zmat4, Grk5, Nr3c1, Rttn, Gss, Pcdha5, Otx2, Orc2, Or14j1, Nfatc1, B4galt5, Cacna1g, Tmem131, Lrp10,
Nanos3, Tiam1, Edn3, Sash1, Chst2, Slitrk3, Adamts19, Ppp2r5d, Cdyl, Flnb, Arsa, Ntaq1, Bok, LHFP, Spock3, Phactr2, Vangl1, Tmprss3, Arl3, Il15ra, Fryl, Arhgef2, Rims3, Irf8, Ccdc136,
Il5, C16ORF96, Shisal1, Ctnnb1, Fhdc1, Oc90, Kat14, Prc1, Hexim1, Leng9, Clvs2, Ppp4r4, Trpm6, Kdm3b, Wnt4, Tafa4, Nt5dc3, Slc25a37, Tiparp, Kcnj12, Zdhhc22, Adgrf5, Ier3, Sdk2, Tln2,
Kcnc2, Zswim2, Samd5, Trpc3, Kcna4, Ttc19, Pakap, Nherf1, Ccm2, Ctnnd1, Rora, Rhbdd3, Mrgprd, Fabp1, Pstpip1, Elmo1, Abhd12b, Xylt2, Slitrk6, Prkg2, Ero1b, Rgs8, Epha8, TP63, Lrrc55,
Dhx33, Socs6, Gtsf1, Chrna4, Pdp1, Scai, Meox2, Xkr9, Acsl3, KIAA0355, Pard6a, Ces5a, Lsm6, Gpr12, Cdk18, Pcdhgc3, Hpx, Tgds, Cacna1c, Mrps28, L1cam, Gabra4, C1ORF174, Gkn2, Inpp5a,
Creg1, Ogfrl1, Ankrd34c, Chst8, Rasl11a, Vav3, Col6a6, Apbb2, Heg1, Usp21, Sh3d19, Chml, Ybey, Tmem163, Eml3, Coro2a, Glod5, Megf9, Taf1, C1qtnf6, Rab37, Igf1r, Rbms1, Snx29, Rell1,
Amotl1, Far2, Gramd2b, Tbc1d25, Plpp4, Rnf220, Ntng1, Smad1, Galnt17, Adarb1, Zdhhc11, SLC35E2B, UTP14C, Akap10, Psmc3, Epha1, Mst1, Adra2b, Setd7, Cnksr3, Gbx2, Plekha7, Fam20c, Anapc7, Prkch,
Opn3, Ptpn4, Tspan33, Slc26a3, Tent4b, Shc3, Adarb2, Gjc1, Mgst2, Akr1e1, Rab4a, Sun2, C9ORF142, Ociad2, Agfg1, Adgra1, Cit, Extl3, Fem1c, Lef1, Cntn4, Afap1, Clmn, Cwh43, Loxl4,
Wwtr1, Dhx35, Esr2, Osbpl5, Dgki, Tecta, Cldn22, Cntn5, Fzd10, Usp15, St3gal4, Atp10a, Apold1, Irag1, Cdkl1, Kitl, Aldh3b1, Necab1, Cbx4, Ddhd1, Myo1b, Fam110b, Capn10, Tbc1d2b, Tspan14,
Nr1d1, Rxrg, Gdpd5, Gbe1, Cpsf3, Arid5b, Gdf11, Tlcd4, Ube2e3, Ptpn3, Gabrb2, Txnrd1, Rims2, Lrrtm1, Prkcd, Syt9, Tcf7l2, Rasgef1b, Plcb4, Grid2ip, Hrh3, Slc29a1, Kcnip4, Nudt15, Lyrm4,
Sptlc2, Septin10, Eml1, Zfp217, Drd3, Lypd6, Zap70, Arsj, Rorb, Lamp2, Pdcd1, Cyp2r1, Zfp689, Rhobtb3, Rgs16, Paqr8, Chrnb2, Marco, AIM1, Iah1, Pcnp, Cacng5, Oprm1, Tnc, Dsg3,
Nrip3

Down-regulated or lower (300):
Gad2, Fxyd6, Rassf8, Ttll12, Scg2, Rps12, Terf2ip, Blm, Prelp, Hsd17b11, Izumo1r, Sema3a, Bpifa3, Zfyve16, Pde3b, Serpini1, Usp25, Otof, Nuak1, Nynrin, Cripto, Ptgr2, Coq4, C8ORF4, Lrrc1,
Pcnx3, Entpd6, Kcnip1, Foxb1, Ids, Nfxl1, Dhrs7c, Adcy7, Rftn1, Gucy1a1, Ppil1, Dcbld1, Mtfr1, Arl5b, Ppp1r7, Rab43, Insyn2a, Rnf213, Cnr2, Hsd17b2, Kif23, Tle6, Anxa4, Slc33a1, Ssbp2,
Gpr37, Htr1b, L2hgdh, Clip4, Asb2, Gtf2h4, Gmfb, Tacr3, Plekhf2, Slc16a4, Rimklb, Srgap3, Acadl, Washc1, Pla1a, Fbn2, Stac2, Krt7, Spmap2l, Ppip5k2, Gfra2, Rwdd2a, Mthfd2, Sspo, Grpr,
Lmo2, Pnoc, Gng4, Slc26a8, Ptafr, Sorcs1, Eddm3b, Slc6a1, Cldnd1, Tmed6, Fasl, Slc22a13, Faim, Rtl5, Sytl5, Ccnb1, Fuca2, Nfe2l2, Fosl2, C19ORF60, Lgr5, Slc68a1, Tmprss5, Rps19, Slc32a1,
Nkain3, Tbata, Spag1, Gmds, Kcne2, Art5, Mtbp, Ppm1m, Apoc2, Fhit, Fstl5, Fgf15, Asl, Nova1, Elf2, Septin14, Adam33, Atp13a3, Gpr171, Cblc, Antxr1, Crybb1, Cdkn2c, Doc2a, Lat2,
Rgs10, Kcnk13, Rbmx2, Asf1b, Ubash3b, Ecel1, Vat1l, Tmem125, Itfg1, Psme1, Atp2b4, Mlc1, Bcr, Radil, Syt4, Cep192, Otp, Clec12a, Adam11, Depdc1b, Gng11, Trmt9b, Lrat, Trdn, KIAA0895,
Sgcd, Cul7, Gsc, Erap1, Erbb4, Cnr1, Scg3, Srpra, Grid2, Arnt2, Gcnt2, Vars2, Cd200r1, ZNF420, Tarm1, Brd8, Serpina12, Fkbp10, Rab3b, Lias, Arfip1, Parm1, Sftpc, Dlx1, Leprot,
Gna15, Utrn, Gabrg1, Xirp1, Alcam, Pbx3, Lrrtm3, Me2, Ascc3, Rbbp8, Penk, Samd4, Rab9, Mrpl35, Slc5a3, Adgrl2, Trib3, Ubr1, Fermt3, Csk, Muc6, Meis2, Ankrd35, Col6a1, Gpr85,
Lck, Arl4a, Slc5a7, Reln, Cdh18, Bcl2l10, Slc27a2, Pmch, Nsmce1, Hemgn, Cygb, Mc4r, Frrs1, Hoxb1, Eps8l3, Kcnv2, Pou2af3, Crh, OR2T8, Taf4b, Dpysl4, Ido1, Soat2, Zg16, Phldb1,
Ccn4, Tmprss6, Notch4, Pax9, Esm1, Fscn2, Ell3, Slc5a11, Slc35a4, Slc19a2, Inpp5f, Col6a2, Gjd2, Tpbg, Fhl5, Dsc3, Vip, Vil1, Ccrl2, Prmt2, Grtp1, Sgpp1, Trpc7, Impa2, Fignl1,
Pfkfb3, Tulp4, Slc16a6, Tle3, Asphd2, Gck, Nts, C1qtnf3, Hpcal1, Kcnc4, Mrpl32, S100a10, Ap1g2, Dok5, Kifc1, Sardh, Lifr, Prkacb, Col19a1, Hcrtr1, Arpc2, Nrap, Ripor3, Map4k1, ZNF705A,
Retn, Pex11b, Gpr141, Clec1b, Creb3l3, Dner, Glis2, Crhr1, Dtnbp1, Zfp354a, Sdr16c5, Mab21l1, Tat, Hap1, Crtac1, Lpar5, Grxcr2, Negr1, Iqsec3, Pipox, Gad1, Clptm1l, Cdh7, Zdhhc20, Col11a1

Set: Central lateral nucleus of the thalamus
